FUS
Homo sapiens, miEAA, TransmiR Transcription factors precursor

microRNAs (24):
hsa-mir-1200, hsa-mir-12136, hsa-mir-126, hsa-mir-141, hsa-mir-146a, hsa-mir-150, hsa-mir-200a, hsa-mir-2861, hsa-mir-3142, hsa-mir-3960, hsa-mir-4276, hsa-mir-4485, hsa-mir-4489, hsa-mir-4512, hsa-mir-4672, hsa-mir-4706, hsa-mir-5193, hsa-mir-5695, hsa-mir-6125, hsa-mir-619, hsa-mir-648, hsa-mir-6847, hsa-mir-6869, hsa-mir-8074
